Organism: Drosophila melanogaster
Source: Gene Ontology annotations
Aspect: biological process
Evidence codes: IBA biological aspect of ancestor; IC inferred by curator; IEA electronic annotation; ISS sequence or structural similarity; NAS non-traceable author statement

Genes annotated directly (24):
- sun (stunted): involved in, NAS PMID:15693940; IEA; ISS
- mt:ATPase6 (mitochondrial ATPase subunit 6): involved in, NAS PMID:15693940; IEA; ISS; IBA
- ATPsynbetaL (ATP synthase, beta subunit-like): involved in, NAS PMID:15693940; IEA; ISS
- ATPsynF (ATP synthase, subunit F): involved in, NAS PMID:15693940
- knon (knotted onions): involved in, NAS PMID:15693940; IEA; IBA
- ATPsynC (ATP synthase, subunit C): involved in, NAS PMID:15693940; IEA; ISS; IBA
- ATPsynCF6L (ATP synthase, coupling factor 6-like): involved in, NAS PMID:15693940; IEA
- CG15459 (uncharacterized protein): involved in, IC; NAS PMID:15693940
- ATPsynD (ATP synthase, subunit D): involved in, NAS PMID:15693940; IEA; ISS; IBA
- ATPsynB (ATP synthase, subunit B): involved in, NAS PMID:15693940; IEA; ISS; IBA
- ATPsynCF6 (ATP synthase, coupling factor 6): involved in, NAS PMID:15693940; IEA
- ATPsyndelta (ATP synthase, delta subunit): involved in, NAS PMID:15693940; IEA; ISS; IBA
- ATPsynbeta (ATP synthase, beta subunit): involved in, NAS PMID:15693940; IEA; ISS
- Neb-cGP (Neb-cGP): involved in, IC; NAS PMID:15693940
- CG17300 (uncharacterized protein): involved in, NAS PMID:15693940; IEA; IBA
- ATPsynO (ATP synthase, oligomycin sensitivity conferring protein): involved in, NAS PMID:15693940; IEA
- CG15458 (uncharacterized protein): involved in, IC; NAS PMID:15693940
- mt:ATPase8 (mitochondrial ATPase subunit 8): involved in, NAS PMID:15693940; IEA
- ATPsynE (ATP synthase, subunit E): involved in, NAS PMID:15693940; IEA; ISS
- blw (bellwether): involved in, NAS PMID:15693940; IEA; ISS; IBA
- ATPsynepsilonL (ATP synthase, epsilon subunit-like): involved in, NAS PMID:15693940; IEA; ISS
- ATPsynGL (ATP synthase, subunit G-like): involved in, NAS PMID:15693940; IEA; ISS
- ATPsyngamma (ATP synthase, gamma subunit): involved in, NAS PMID:15693940; IEA; ISS; IBA
- ATPsynG (ATP synthase, subunit G): involved in, NAS PMID:15693940; IEA; ISS

Complexes and other annotated entities (2):
- Mitochondrial proton-transporting ATP synthase complex: involved in, NAS PMID:15693940
- Mitochondrial proton-transporting ATP synthase complex, testis-specific variant: involved in, NAS PMID:15693940

Further genes annotated to more specific terms (4):
SdhAL, SdhBL, SdhCL, SdhD

GO term: proton motive force-driven ATP synthesis
The chemical reactions and pathways resulting in the formation of ATP driven by transport of protons across a membrane to generate an electrochemical gradient (proton-motive force).
Identifier: GO:0015986
Parent terms: is a ATP biosynthetic process
Child terms with annotated genes: proton motive force-driven mitochondrial ATP synthesis (14)
